Organism: Homo sapiens
Source: Harmonizome dataset WikiPathways Pathways 2024
Set type: pathway
Association: protein-pathway associations from curated pathways
Measurement: association by literature curation

Genes (14):
- ABCB1 (ATP binding cassette subfamily B member 1)
- ABCC2 (ATP binding cassette subfamily C member 2)
- ABCC3 (ATP binding cassette subfamily C member 3)
- CYP2C8 (cytochrome P450 family 2 subfamily C member 8)
- CYP2D6 (cytochrome P450 family 2 subfamily D member 6 (gene/pseudogene))
- CYP3A4 (cytochrome P450 family 3 subfamily A member 4)
- SLCO1B1 (solute carrier organic anion transporter family member 1B1)
- UGT1A1 (UDP glucuronosyltransferase family 1 member A1)
- UGT1A10 (UDP glucuronosyltransferase family 1 member A10)
- UGT1A6 (UDP glucuronosyltransferase family 1 member A6)
- UGT1A8 (UDP glucuronosyltransferase family 1 member A8)
- UGT1A9 (UDP glucuronosyltransferase family 1 member A9)
- UGT2B4 (UDP glucuronosyltransferase family 2 member B4)
- UGT2B7 (UDP glucuronosyltransferase family 2 member B7)

Gene set: Codeine and morphine metabolism
Link: https://www.wikipathways.org/pathways/WP1604.html
